# hypokalemia

Organism: Homo sapiens
Source: Rat Genome Database disease ontology annotations
Evidence codes: EXP inferred from experiment; IAGP association of genotype and phenotype; ISO sequence orthology

Abnormally low potassium concentration in the blood. It may result from potassium loss by renal secretion or by the gastrointestinal route, as by vomiting or diarrhea. It may be manifested clinically by neuromuscular disorders ranging from weakness to paralysis, by electrocardiographic abnormalities (depression of the T wave and elevation of the U wave), by renal disease, and by gastrointestinal disorders. (Dorland, 27th ed)

Genes annotated directly (28):
- NF1 (neurofibromin 1): IAGP from ClinVar PMID:11292340
- SLC12A1 (solute carrier family 12 member 1): IAGP from ClinVar PMID:25741868
- KCNJ1 (potassium inwardly rectifying channel subfamily J member 1): IAGP from ClinVar PMID:10611379
- SCN4A (sodium voltage-gated channel alpha subunit 4): IAGP from ClinVar PMID:25741868
- NR3C1 (nuclear receptor subfamily 3 group C member 1): EXP from CTD PMID:11932321
- CLCN5 (Cl-/H+ antiporter 5): IAGP from ClinVar
- MT-TF (mitochondrially encoded tRNA phenylalanine): IAGP from ClinVar PMID:25741868
- CLDN10 (claudin 10): IAGP from ClinVar PMID:25741868
- GCK (glucokinase): IAGP from ClinVar PMID:19884385
- AKR1B1 (aldo-keto reductase family 1 member B): ISO PMID:17409277
- SLC12A3 (solute carrier family 12 member 3): IAGP from ClinVar; IAGP from ClinVar PMID:12112667
- KCNJ16 (potassium inwardly rectifying channel subfamily J member 16): IAGP from ClinVar PMID:25741868; ISO PMID:28931751
- POMC (proopiomelanocortin): EXP from CTD PMID:10100081
- AGT (angiotensinogen): EXP from CTD PMID:7182184
- INS (insulin): EXP from CTD PMID:496411
- EGFR (epidermal growth factor receptor): IAGP from ClinVar PMID:25741868
- GATM (glycine amidinotransferase): IAGP from ClinVar PMID:25741868
- HMBS (hydroxymethylbilane synthase): IAGP from ClinVar PMID:11013452
- CLCN2 (chloride voltage-gated channel 2): IAGP from ClinVar; IAGP from ClinVar PMID:25741868
- NPPB (natriuretic peptide B): EXP from CTD PMID:20339970
- CFTR (CF transmembrane conductance regulator): IAGP from ClinVar PMID:1284541; IAGP from ClinVar PMID:12955726; IAGP from ClinVar PMID:16199547
- RHCG (Rh family C glycoprotein): ISO PMID:21753075
- ATP12A (ATPase H+/K+ transporting non-gastric alpha2 subunit): ISO PMID:9729517
- ADRB2 (adrenoceptor beta 2): EXP from CTD PMID:17292646
- INSR (insulin receptor): IAGP from ClinVar PMID:25741868
- SLC26A3 (solute carrier family 26 member 3): IAGP from ClinVar PMID:16199547
- SST (somatostatin): EXP from CTD PMID:2563217
- SLC4A1 (solute carrier family 4 member 1 (Diego blood group)): IAGP from ClinVar PMID:25741868

Identifier: DOID:4500
Synonyms: hypokalemias; hypopotassemia; hypopotassemias; potassium deficiency disorder
Parent terms: is a mineral metabolism disease; is a Water-Electrolyte Imbalance
Child terms with annotated genes: Familial Hypokalemia (1)
